Set: Erdheim-Chester disease
Species: Homo sapiens
Database: Enrichr library Rare Diseases GeneRIF ARCHS4 Predictions
Set type: genes associated with a disease
Resource: https://www.ncbi.nlm.nih.gov/gene/about-generif

Genes (200):
IL1RN, TNFSF9, ACOD1, CASP5, STX11, SQOR, OSGIN2, RGL1, ARL8B, RIPK1, CMPK2, LAMP1, ISY1-RAB43, DHX58, MAFG, N4BP1, CLEC5A, ETF1, CEBPB, IER3, AMPD3, NAMPT, CXCL3, TNF, CXCL2,
EPOP, LILRB1, NFKB2, SNX10, HIVEP2, ZDHHC20, INSIG1, ATP13A3, ZNFX1, GPR137B, IL27, TNIP1, RNF19B, GCH1, FAM107B, IFIH1, CYP27B1, PURB, LACTB, DDX60L, SLAMF7, DSE, BACH1, NEURL3, SIGLEC1,
NBN, NINJ1, PFKFB3, RELB, DRAM1, KDM7A, PELI1, FFAR3, TRIM25, ETV3, NOD2, CD80, IRAK2, SPHK1, ZNF267, GBP1, TRAF1, GRAMD1A, LILRB4, DUSP5, TNFAIP8, HCK, TRIP10, IL10RA, TP53BP2,
RP11-12A2.1, NFKB1, ZC3H12A, ADORA2A, HK2, ICAM1, TLR4, AQP9, FNIP2, SNX9, UBE2E1, ZNRF2, TLR8, CXCL1, LILRB2, EPSTI1, LILRA3, PTPN1, CD83, CLCF1, NIPAL4, CREG1, TNIP3, GNA13, KDM6B,
OLR1, SOCS1, ARHGEF2, PIM3, CMTR1, NFKBIE, CCL3L3, ELF4, SERPINB2, RAB35, CXCL8, STRN, RSAD2, PTGS2, TNFAIP2, SOD2, TRAPPC10, MED13, EPB41L3, MSC, AC013444.1, RAB7B, PIK3R5, FOSL2, COXFA4L3,
CD68, TLR2, HELZ2, SLC43A2, SLC15A3, OGFRL1, PIK3AP1, SPSB1, LHFPL2, GBP2, B4GALT5, ACTR2, NLRP3, PPTC7, DUSP2, ADPRH, BCL3, MAPKAPK2, ARHGAP31, MMP19, PICALM, LYN, SLC2A6, ARHGEF11, ABTB2,
FLVCR2, SLAMF1, SRC, GPR84, SOCS3, CCRL2, SAMSN1, LAP3, BCL2A1, CHMP4B, IFIT2, CH507-9B2.1, RAPGEF2, PILRA, PLEKHM2, CYP1B1, USP12, SIRPA, IFIT3, DENND5A, IL1A, KMO, PTBP3, ELL, IL10,
RAPGEF1, EMILIN2, IL6, ACTR3, PI4K2B, LITAF, PLAUR, PPIF, MYO9B, PPP3R1, EHD1, CCR5, CCL3, ARL5B, OASL, GPR132, OXSR1, ACSL1, TICAM1, SBNO2, TRIP12, CD40, TNFRSF1B, CTSZ, IL15RA
